Organism: Homo sapiens
Source: Enrichr library Rummagene kinases
Set type: gene sets mined from supplementary tables of open-access papers
Resource: https://rummagene.com/

Genes (137):
- LRRFIP1 (LRR binding FLII interacting protein 1)
- ALYREF (Aly/REF export factor)
- CLSTN2 (calsyntenin 2)
- EML6 (EMAP like 6)
- ATG2B (autophagy related 2B)
- DCAF5 (DDB1 and CUL4 associated factor 5)
- RFXAP (regulatory factor X associated protein)
- HSPG2 (heparan sulfate proteoglycan 2)
- TMEM94 (transmembrane protein 94)
- TPX2 (TPX2 microtubule nucleation factor)
- ANKFY1 (ankyrin repeat and FYVE domain containing 1)
- SUMO3 (small ubiquitin like modifier 3)
- CEP41 (centrosomal protein 41)
- FZR1 (fizzy and cell division cycle 20 related 1)
- THOC3 (THO complex subunit 3)
- NDUFS7 (NADH:ubiquinone oxidoreductase core subunit S7)
- TMCO4 (transmembrane and coiled-coil domains 4)
- AAK1 (AP2 associated kinase 1)
- DIP2C (DIP2 acetate--CoA ligase C (putative))
- TFAP2A (transcription factor AP-2 alpha)
- TMEM52 (transmembrane protein 52)
- USP43 (ubiquitin specific peptidase 43)
- TIMM23 (translocase of inner mitochondrial membrane 23)
- MAP3K10 (mitogen-activated protein kinase kinase kinase 10)
- PI4K2A (phosphatidylinositol 4-kinase type 2 alpha)
- FAM171B (family with sequence similarity 171 member B)
- FOXK1 (forkhead box K1)
- PSMB1 (proteasome 20S subunit beta 1)
- S100A3 (S100 calcium binding protein A3)
- ALG12 (ALG12 alpha-1,6-mannosyltransferase)
- GFAP (glial fibrillary acidic protein)
- TOMM6 (translocase of outer mitochondrial membrane 6)
- WDR18 (WD repeat domain 18)
- NCK1 (NCK adaptor protein 1)
- CES3 (carboxylesterase 3)
- ANKRD13C (ankyrin repeat domain 13C)
- BRIX1 (biogenesis of ribosomes BRX1)
- SMYD4 (SET and MYND domain containing 4)
- GSAP (gamma-secretase activating protein)
- TIMM23B (translocase of inner mitochondrial membrane 23 homolog B)
- MACROH2A1 (macroH2A.1 histone)
- SLC45A1 (solute carrier family 45 member 1)
- AACS (acetoacetyl-CoA synthetase)
- ARHGEF3 (Rho guanine nucleotide exchange factor 3)
- SUPT16H (SPT16 homolog, facilitates chromatin remodeling subunit)
- IRF2 (interferon regulatory factor 2)
- PRDM4 (PR/SET domain 4)
- ASAP1 (ArfGAP with SH3 domain, ankyrin repeat and PH domain 1)
- SLC36A1 (solute carrier family 36 member 1)
- VPS52 (VPS52 subunit of GARP complex)
- CDH15 (cadherin 15)
- DYNC1H1 (dynein cytoplasmic 1 heavy chain 1)
- MSRB1 (methionine sulfoxide reductase B1)
- CLCN1 (chloride voltage-gated channel 1)
- NOL10 (nucleolar protein 10)
- INPP5E (inositol polyphosphate-5-phosphatase E)
- HDAC4 (histone deacetylase 4)
- SLC35D4 (solute carrier family 35 member D4)
- FAM174A (family with sequence similarity 174 member A)
- SH3BP2 (SH3 domain binding protein 2)
- PNKP (polynucleotide kinase 3'-phosphatase)
- DAP (death associated protein)
- CASZ1 (castor zinc finger 1)
- RTKN2 (rhotekin 2)
- TRIM66 (tripartite motif containing 66)
- TNRC6A (trinucleotide repeat containing adaptor 6A)
- UBTD1 (ubiquitin domain containing 1)
- DHCR24 (24-dehydrocholesterol reductase)
- AHNAK2 (AHNAK nucleoprotein 2)
- TMEM120B (transmembrane protein 120B)
- ANKRD10 (ankyrin repeat domain 10)
- TXLNA (taxilin alpha)
- NTAQ1 (N-terminal glutamine amidase 1)
- MRPL23 (mitochondrial ribosomal protein L23)
- ZRANB3 (zinc finger RANBP2-type containing 3)
- VAC14 (VAC14 component of PIKFYVE complex)
- QTGAL (queuosine-tRNA galactosyltransferase)
- YWHAG (tyrosine 3-monooxygenase/tryptophan 5-monooxygenase activation protein gamma)
- CARMIL2 (capping protein regulator and myosin 1 linker 2)
- SFXN1 (sideroflexin 1)
- UVSSA (UV stimulated scaffold protein A)
- ASPRV1 (aspartic peptidase retroviral like 1)
- INPP5A (inositol polyphosphate-5-phosphatase A)
- ACADS (acyl-CoA dehydrogenase short chain)
- CAP2 (cyclase associated actin cytoskeleton regulatory protein 2)
- ITGAE (integrin subunit alpha E)
- DVL1P1 (dishevelled segment polarity protein 1 pseudogene 1)
- WDFY3 (WD repeat and FYVE domain containing 3)
- PLCD1 (phospholipase C delta 1)
- ATM (ATM serine/threonine kinase)
- PARPBP (PARP1 binding protein)
- ZBTB35 (zinc finger and BTB domain containing 35)
- TMEM263 (transmembrane protein 263)
- ACKR5 (atypical chemokine receptor 5)
- KPNA6 (karyopherin subunit alpha 6)
- RAB13 (RAB13, member RAS oncogene family)
- ZHX2 (zinc fingers and homeoboxes 2)
- OXT (oxytocin/neurophysin I prepropeptide)
- MAPRE1 (microtubule associated protein RP/EB family member 1)
- SND1 (staphylococcal nuclease and tudor domain containing 1)
- CTBS (chitobiase)
- PLCB3 (phospholipase C beta 3)
- ANKRD23 (ankyrin repeat domain 23)
- FYCO1 (FYVE and coiled-coil domain autophagy adaptor 1)
- UVRAG (UV radiation resistance associated)
- CEP128 (centrosomal protein 128)
- WHR1 (winged helix repair factor 1)
- SEMA4F (ssemaphorin 4F)
- CLK4 (CDC like kinase 4)
- SLC39A9 (solute carrier family 39 member 9)
- FBXL18 (F-box and leucine rich repeat protein 18)
- MASTL (microtubule associated serine/threonine kinase like)
- SCFD2 (sec1 family domain containing 2)
- FAAP20 (FA core complex associated protein 20)
- CENPN (centromere protein N)
- MACROD1 (mono-ADP ribosylhydrolase 1)
- VPS9D1 (VPS9 domain containing 1)
- CCNY (cyclin Y)
- TBC1D22A (TBC1 domain family member 22A)
- NKPD1 (NTPase KAP family P-loop domain containing 1)
- ERCC6 (ERCC excision repair 6, chromatin remodeling factor)
- COQ8A (coenzyme Q8A)
- ZNF420 (zinc finger protein 420)
- CHCHD6 (coiled-coil-helix-coiled-coil-helix domain containing 6)
- TBCD (tubulin folding cofactor D)
- FEM1C (fem-1 homolog C)
- SSH2 (slingshot protein phosphatase 2)
- NPEPPS (aminopeptidase puromycin sensitive)
- SFXN5 (sideroflexin 5)
- ZMIZ1 (zinc finger MIZ-type containing 1)
- DVL1 (dishevelled segment polarity protein 1)
- ARHGEF16 (Rho guanine nucleotide exchange factor 16)
- ZFPM1 (zinc finger protein, FOG family member 1)
- SLC12A7 (solute carrier family 12 member 7)
- HSD17B8 (hydroxysteroid 17-beta dehydrogenase 8)
- SHANK2 (SH3 and multiple ankyrin repeat domains 2)
- ZFHX3 (zinc finger homeobox 3)

Gene list: PMC7368985-12885 2020 7100 MOESM13 ESM.xlsx-ER HER2- single-locus-Unnamed 13 ERBB2
Study: PMC7368985
